# proton-transporting two-sector atpase complex

Organism: Homo sapiens
Source: Harmonizome dataset COMPARTMENTS Curated Protein Localization Evidence Scores
Set type: cellular component
Association: protein-cellular component associations by integrating evidence from manual literature curation
Measurement: association by literature curation

A large protein complex that catalyzes the synthesis or hydrolysis of ATP by a rotational mechanism, coupled to the transport of protons across a membrane. The complex comprises a membrane sector (F0, V0, or A0) that carries out proton transport and a cytoplasmic compartment sector (F1, V1, or A1) that catalyzes ATP synthesis or hydrolysis. Two major types have been characterized: V-type ATPases couple ATP hydrolysis to the transport of protons across a concentration gradient, whereas F-type ATPases, also known as ATP synthases, normally run in the reverse direction to utilize energy from a proton concentration or electrochemical gradient to synthesize ATP. A third type, A-type ATPases have been found in archaea, and are closely related to eukaryotic V-type ATPases but are reversible. (Gene Ontology, GO_0016469)

Genes (45):
- ATP5F1C (ATP synthase F1 subunit gamma)
- ATP5PO (ATP synthase peripheral stalk subunit OSCP)
- ATP5F1B (ATP synthase F1 subunit beta)
- ATP5F1E (ATP synthase F1 subunit epsilon)
- ATP5F1D (ATP synthase F1 subunit delta)
- ATP5MF (ATP synthase membrane subunit f)
- MT-ATP8 (mitochondrially encoded ATP synthase 8)
- ATP6V1D (ATPase H+ transporting V1 subunit D)
- ATP6V0D2 (ATPase H+ transporting V0 subunit d2)
- ATP6V0D1 (ATPase H+ transporting V0 subunit d1)
- ATP5PD (ATP synthase peripheral stalk subunit d)
- ATP6V1F (ATPase H+ transporting V1 subunit F)
- ATP5MG (ATP synthase membrane subunit g)
- ATP5PB (ATP synthase peripheral stalk-membrane subunit b)
- ATP5ME (ATP synthase membrane subunit e)
- ATP6V1H (ATPase H+ transporting V1 subunit H)
- ATP5F1A (ATP synthase F1 subunit alpha)
- ATP5PF (ATP synthase peripheral stalk subunit F6)
- ATP6V1A (ATPase H+ transporting V1 subunit A)
- ATP6AP1 (ATPase H+ transporting accessory protein 1)
- ATP5MC1 (ATP synthase membrane subunit c locus 1)
- ATP5MJ (ATP synthase membrane subunit j)
- ATP5MK (ATP synthase membrane subunit k)
- ATP5MC2 (ATP synthase membrane subunit c locus 2)
- ATP5MC3 (ATP synthase membrane subunit c locus 3)
- ATP6V1C1 (ATPase H+ transporting V1 subunit C1)
- ATP6V1E1 (ATPase H+ transporting V1 subunit E1)
- ATP6V1B1 (ATPase H+ transporting V1 subunit B1)
- DMAC2L (distal membrane arm assembly component 2 like)
- TCIRG1 (T cell immune regulator 1, ATPase H+ transporting V0 subunit a3)
- ATP6V1E2 (ATPase H+ transporting V1 subunit E2)
- ATP6V1G3 (ATPase H+ transporting V1 subunit G3)
- ATP6V1G2 (ATPase H+ transporting V1 subunit G2)
- ATP6V1G1 (ATPase H+ transporting V1 subunit G1)
- ATP6AP1L (ATPase H+ transporting accessory protein 1 like (pseudogene))
- ATP6V1B2 (ATPase H+ transporting V1 subunit B2)
- ATP5F1EP2 (ATP synthase F1 subunit epsilon pseudogene 2)
- ATP6V0A4 (ATPase H+ transporting V0 subunit a4)
- ATP6V0E1 (ATPase H+ transporting V0 subunit e1)
- ATP6V0A2 (ATPase H+ transporting V0 subunit a2)
- ATP6V0A1 (ATPase H+ transporting V0 subunit a1)
- ATP6V0C (ATPase H+ transporting V0 subunit c)
- ATP6V1C2 (ATPase H+ transporting V1 subunit C2)
- ATP6V0B (ATPase H+ transporting V0 subunit b)
- ATP6V0E2 (ATPase H+ transporting V0 subunit e2)
